Organism: Rattus norvegicus
Source: Alliance of Genome Resources disease annotations
Further genes annotated only to more specific terms: 478
Evidence codes: IDA direct assay; IEA electronic annotation; IEP expression pattern

Associated genes (89):
- Abcb1a (ATP binding cassette subfamily B member 1A): implicated via orthology, IEA based on ABCB1 (Hsa)
- Abcb1b (ATP-binding cassette, sub-family B member 1B): implicated via orthology, IEA based on ABCB1 (Hsa)
- Ager (advanced glycosylation end product-specific receptor): marker via orthology, IEA based on AGER (Hsa)
- Akt1 (AKT serine/threonine kinase 1): implicated via orthology, IEA based on AKT1 (Hsa) | marker via orthology, IEA based on AKT1 (Hsa)
- Ang (angiogenin): implicated via orthology, IEA based on ANG (Hsa) | marker via orthology, IEA based on ANG (Hsa)
- Ang2 (angiogenin, ribonuclease A family, member 2): marker via orthology, IEA based on ANG (Hsa) | implicated via orthology, IEA based on ANG (Hsa)
- Anxa1 (annexin A1): marker via orthology, IEA based on ANXA1 (Hsa)
- Ar (androgen receptor): marker via orthology, IEA based on AR (Hsa)
- Areg (amphiregulin): marker, IEP PMID:18421211
- Bcl2 (BCL2, apoptosis regulator): marker via orthology, IEA based on BCL2 (Hsa) | implicated via orthology, IEA based on BCL2 (Hsa)
- Bcl2l1 (Bcl2-like 1): implicated via orthology, IEA based on BCL2L1 (Hsa)
- Birc5 (baculoviral IAP repeat-containing 5): marker via orthology, IEA based on BIRC5 (Hsa)
- Brca2 (BRCA2, DNA repair associated): implicated via orthology, IEA based on BRCA2 (Hsa)
- Casp6 (caspase 6): marker via orthology, IEA based on CASP6 (Hsa)
- Ccnd1 (cyclin D1): marker via orthology, IEA based on CCND1 (Hsa) | implicated via orthology, IEA based on CCND1 (Hsa)
- Ccnd2 (cyclin D2): implicated via orthology, IEA based on CCND2 (Hsa)
- Ccnd3 (cyclin D3): implicated via orthology, IEA based on CCND3 (Hsa)
- Cd44 (CD44 molecule): marker via orthology, IEA based on CD44 (Hsa)
- Cdh1 (cadherin 1): implicated via orthology, IEA based on CDH1 (Hsa)
- Cdkn1a (cyclin-dependent kinase inhibitor 1A): implicated via orthology, IEA based on CDKN1A (Hsa) | marker via orthology, IEA based on CDKN1A (Hsa)
- Cdkn2a (cyclin-dependent kinase inhibitor 2A): marker via orthology, IEA based on CDKN2A (Hsa) | implicated via orthology, IEA based on CDKN2A (Hsa)
- Cdkn2b (cyclin-dependent kinase inhibitor 2B): marker via orthology, IEA based on CDKN2A (Hsa) | implicated via orthology, IEA based on CDKN2A (Hsa)
- Chd4 (chromodomain helicase DNA binding protein 4): marker via orthology, IEA based on CHD4 (Hsa)
- Clu (clusterin): marker via orthology, IEA based on CLU (Hsa) | implicated via orthology, IEA based on CLU (Hsa)
- Crkl (CRK like proto-oncogene, adaptor protein): marker via orthology, IEA based on CRKL (Hsa)
- Ctnna1 (catenin alpha 1): marker via orthology, IEA based on CTNNA1 (Hsa)
- Ctnnb1 (catenin beta 1): marker via orthology, IEA based on CTNNB1 (Hsa)
- Erbb2 (erb-b2 receptor tyrosine kinase 2): implicated via orthology, IEA based on ERBB2 (Hsa) | marker via orthology, IEA based on ERBB2 (Hsa)
- Erbb3 (erb-b2 receptor tyrosine kinase 3): marker via orthology, IEA based on ERBB3 (Hsa) | implicated via orthology, IEA based on ERBB3 (Hsa)
- Erbb4 (erb-b2 receptor tyrosine kinase 4): implicated via orthology, IEA based on ERBB4 (Hsa) | marker via orthology, IEA based on ERBB4 (Hsa)
- Ercc2 (ERCC excision repair 2, TFIIH core complex helicase subunit): implicated via orthology, IEA based on ERCC2 (Hsa)
- Esr1 (estrogen receptor 1): implicated via orthology, IEA based on ESR1 (Hsa)
- Esr2 (estrogen receptor 2): marker via orthology, IEA based on ESR2 (Hsa)
- Faslg (Fas ligand): implicated via orthology, IEA based on FASLG (Hsa) | marker via orthology, IEA based on FASLG (Hsa)
- Fhit (fragile histidine triad diadenosine triphosphatase): implicated via orthology, IEA based on FHIT (Hsa) | marker via orthology, IEA based on FHIT (Hsa)
- Flt1 (Fms related receptor tyrosine kinase 1): marker via orthology, IEA based on FLT1 (Hsa)
- Fosl1 (FOS like 1, AP-1 transcription factor subunit): marker via orthology, IEA based on FOSL1 (Hsa)
- Foxc1 (forkhead box C1): implicated via orthology, IEA based on FOXC1 (Hsa)
- Fut2 (fucosyltransferase 2): marker, IEP PMID:78984
- Gstm1 (glutathione S-transferase mu 1): implicated via orthology, IEA based on GSTM1 (Hsa)
- Gstm2 (glutathione S-transferase mu 2): implicated via orthology, IEA based on GSTM1 (Hsa)
- Hif1a (hypoxia inducible factor 1 subunit alpha): marker via orthology, IEA based on HIF1A (Hsa)
- Hoxb13 (homeo box B13): marker via orthology, IEA based on HOXB13 (Hsa) | implicated via orthology, IEA based on HOXB13 (Hsa)
- Igf2 (insulin-like growth factor 2): marker, IEP PMID:18421211
- Il13 (interleukin 13): implicated via orthology, IEA based on IL13 (Hsa)
- Il6 (interleukin 6): implicated via orthology, IEA based on IL6 (Hsa)
- Jup (junction plakoglobin): marker via orthology, IEA based on JUP (Hsa)
- Kat6a (lysine acetyltransferase 6A): marker via orthology, IEA based on KAT6A (Hsa)
- Kdm4c (lysine demethylase 4C): marker via orthology, IEA based on KDM4C (Hsa) | implicated via orthology, IEA based on KDM4C (Hsa)
- Kdm5b (lysine demethylase 5B): marker via orthology, IEA based on KDM5B (Hsa)
- Kiss1 (KiSS-1 metastasis-suppressor): marker via orthology, IEA based on KISS1 (Hsa)
- Kit (KIT proto-oncogene receptor tyrosine kinase): marker via orthology, IEA based on KIT (Hsa)
- Klk10 (kallikrein related-peptidase 10): marker via orthology, IEA based on KLK10 (Hsa)
- Kras (KRAS proto-oncogene, GTPase): implicated via orthology, IEA based on KRAS (Hsa)
- Mad1l1 (mitotic arrest deficient 1 like 1): implicated via orthology, IEA based on MAD1L1 (Hsa)
- Map2k4 (mitogen activated protein kinase kinase 4): implicated via orthology, IEA based on MAP2K4 (Hsa)
- Mcph1 (microcephalin 1): marker via orthology, IEA based on MCPH1 (Hsa)
- Mmp13 (matrix metallopeptidase 13): marker via orthology, IEA based on MMP13 (Hsa)
- Mmp2 (matrix metallopeptidase 2): marker via orthology, IEA based on MMP2 (Hsa)
- Mmp9 (matrix metallopeptidase 9): marker via orthology, IEA based on MMP9 (Hsa) | implicated via orthology, IEA based on MMP9 (Hsa)
- Myc (MYC proto-oncogene, bHLH transcription factor): implicated, IDA PMID:22439659
- Pak2 (p21 (RAC1) activated kinase 2): implicated via orthology, IEA based on PAK2 (Hsa)
- Pcna (proliferating cell nuclear antigen): marker via orthology, IEA based on PCNA (Hsa)
- Prkca (protein kinase C, alpha): marker via orthology, IEA based on PRKCA (Hsa)
- Ptges (prostaglandin E synthase): marker via orthology, IEA based on PTGES (Hsa)
- Ptgs2 (prostaglandin-endoperoxide synthase 2): marker via orthology, IEA based on PTGS2 (Hsa)
- Ptk2 (protein tyrosine kinase 2): marker via orthology, IEA based on PTK2 (Hsa)
- Rad50 (RAD50 double strand break repair protein): implicated via orthology, IEA based on RAD50 (Hsa)
- Rb1 (RB transcriptional corepressor 1): marker via orthology, IEA based on RB1 (Hsa) | implicated via orthology, IEA based on RB1 (Hsa)
- Rela (RELA proto-oncogene, NF-kB subunit): implicated via orthology, IEA based on RELA (Hsa)
- Shmt1 (serine hydroxymethyltransferase 1): implicated via orthology, IEA based on SHMT1 (Hsa)
- Socs1 (suppressor of cytokine signaling 1): implicated via orthology, IEA based on SOCS1 (Hsa)
- Socs2 (suppressor of cytokine signaling 2): marker via orthology, IEA based on SOCS2 (Hsa)
- Sod1 (superoxide dismutase 1): marker, IEP PMID:17157473
- Sod2 (superoxide dismutase 2): implicated via orthology, IEA based on SOD2 (Hsa)
- Src (SRC proto-oncogene, non-receptor tyrosine kinase): implicated via orthology, IEA based on SRC (Hsa)
- St14 (ST14 transmembrane serine protease matriptase): marker via orthology, IEA based on ST14 (Hsa)
- Stat5a (signal transducer and activator of transcription 5A): marker via orthology, IEA based on STAT5A (Hsa)
- Sult1a1 (sulfotransferase family 1A member 1): implicated via orthology, IEA based on SULT1A1 (Hsa)
- Tert (telomerase reverse transcriptase): marker via orthology, IEA based on TERT (Hsa) | implicated via orthology, IEA based on TERT (Hsa)
- Tff1 (trefoil factor 1): marker via orthology, IEA based on TFF1 (Hsa)
- Timp2 (TIMP metallopeptidase inhibitor 2): marker via orthology, IEA based on TIMP2 (Hsa)
- Timp4 (TIMP metallopeptidase inhibitor 4): implicated via orthology, IEA based on TIMP4 (Hsa)
- Tnfrsf10b (TNF receptor superfamily member 10b): marker via orthology, IEA based on TNFRSF10A (Hsa)
- Top2a (DNA topoisomerase II alpha): implicated via orthology, IEA based on TOP2A (Hsa)
- Tp53 (tumor protein p53): implicated via orthology, IEA based on TP53 (Hsa)
- Tymp (thymidine phosphorylase): marker via orthology, IEA based on TYMP (Hsa)
- Vegfa (vascular endothelial growth factor A): implicated via orthology, IEA based on VEGFA (Hsa)
- Xrcc1 (X-ray repair cross complementing 1): implicated via orthology, IEA based on XRCC1 (Hsa)

Disease: breast disease
A disease of anatomical entity that is located in the breast.
Identifier: DOID:3463
Synonyms: breast diseases; endocrine breast disease; endocrine breast diseases
Parent terms: is a skin disease
Child terms with annotated genes: ulnar-mammary syndrome (1); mastitis (3); gynecomastia (7); Amastia (1); Breast Neoplasms (553)
